Organism: Macaca mulatta
Source: Gene Ontology annotations
Aspect: biological process
Evidence codes: IEA electronic annotation

Genes annotated directly (2):
- CDHR2 (cadherin related family member 2): involved in, IEA
- CDHR5 (cadherin related family member 5): involved in, IEA

GO term: intermicrovillar adhesion
The cell-cell adhesion process by which adjacent microvilli attach to each other through Ca(2+)-dependent adhesion links made of protocadherin-24 and mucin-like protocadherin.
Identifier: GO:0090675
Parent terms: is a homotypic cell-cell adhesion; part of brush border assembly
